Apomys insignis: curated Gene Ontology annotations
Source: UniProt-GOA
Evidence codes: ISS sequence or structural similarity

mitochondrial inner membrane (cellular component, GO:0005743)
- MT-CYB (Cytochrome b): located in, ISS
